Top 500 downregulated genes for SARS-CoV-2 in human colon organoid from GSE148696
Homo sapiens, Enrichr library COVID-19 Related Gene Sets 2021

Study: GSE148696
Set type: gene sets from coronavirus studies: infection signatures, host interactors and screen hits
Resource: https://maayanlab.cloud/covid19/

Genes (432):
ABCA2, ABCA3, ABCB6, ABCC1, ABCC2, ABCC8, ABHD16B, ABL1, ACACB, ACAP3, ACOX2, ACSS1, ADARB1, ADCY1, ADCY3, ADCY6, ADH1C, ADH6, ADRA2A, ADRB2, AFP, AGFG2, AGMAT, AKAP1, AKR1B10,
ALDH1B1, ALDOB, ALOX12, ALOX12B, AMBP, AMER1, AMT, ANGEL1, ANK1, ANKMY1, ANKS6, ANPEP, ANXA13, AOC2, APBB3, APLN, APOC3, AQP7, ARHGAP33, ARID1A, ARID5B, ASAH2, ASB13, ASCL2, ATG16L2,
ATOH1, ATP7B, ATXN2L, BAHCC1, BAIAP2L2, BDH1, BSN, C1QL1, C2CD2, C2CD2L, CA12, CABIN1, CACNA1H, CAD, CAMK2G, CAMKK2, CAPN3, CBX2, CCDC85C, CCDC88C, CCND2, CD200, CD44, CD70, CD99L2,
CDCA7, CDK20, CDK5R1, CDKN1C, CDX1, CDX2, CELA3A, CELF3, CELSR3, CHD7, CHERP, CHST5, CHST6, CITED1, CLCA1, CLCN2, CNNM3, COL1A2, COL27A1, CORO2A, CPT1A, CREB3L1, CUL9, CYB5D1, CYP2C19,
CYP2C9, CYP3A4, CYTIP, DACH1, DAGLA, DDC, DDN, DGKD, DHX33, DLK2, DLL1, DMBT1, DNAH1, DNAJA3, DOC2A, DOK3, DOT1L, DUSP7, E2F2, EID2B, EIF4G1, ENGASE, EPHB2, EPHB3, EPHX2,
EPN3, ERN2, ERVMER34-1, ESRP2, EXT1, FABP6, FAM20A, FAM20C, FAM216A, FAM53B, FANCA, FCAMR, FCGBP, FER1L6, FEV, FGD2, FGFR2, FLVCR2, FOXD2, FOXM1, FOXRED2, FRAT2, FRMD4A, FRZB, FZD5,
GALNT8, GATAD2A, GCG, GEMIN4, GFI1, GIGYF1, GLIS3, GLYCTK, GNAO1, GNAZ, GP1BA, GP2, GPBAR1, GPR55, GPRIN3, GPT, GSE1, GSTA1, GSTA2, GUCA2A, GYS1, HAGHL, HCFC1, HECTD4, HEPACAM2,
HERC2, HES6, HIRA, HNF4A, HSD17B14, HUWE1, ID3, IFITM10, IGSF9, IHH, ING5, INPP5D, INS, INSM1, IQSEC1, IRF2BPL, ISX, ITGA7, KBTBD6, KCNJ3, KCNMA1, KCNV1, KCTD12, KIAA0513, KIF18B,
KIF19, KMT2B, KMT2C, KMT2D, LARP1, LGALS2, LGALS9B, LGALS9C, LIPC, LMTK1, LMTK2, LRIG1, MAMDC4, MAOA, MAP1B, MAP7D2, MARVELD1, MCIDAS, MDC1, MDN1, MEPCE, MGAT5, MINK1, MLEC, MLXIP,
MLXIPL, MOCS1, MPP1, MPV17L, MSI1, MTA1, MTSS1, MUC2, MYB, MYBBP1A, MYC, MYO18A, MYO1A, NAT10, NCOA6, NCR3LG1, NDST1, NEURL1, NEURL4, NEUROG3, NFASC, NID2, NOTCH1, NPIPA1, NPIPA5,
NPIPB4, NPIPB5, NRIP2, NT5DC3, NUP210, NXPH4, ODC1, OXER1, PALM3, PAQR7, PCNT, PCSK4, PCYT2, PDCD11, PDE3A, PDX1, PDXP, PDZRN3, PELP1, PER2, PFAS, PFKM, PIGR, PIM1, PKDCC,
PLA2G3, PLA2G4F, PLA2G6, PLCXD1, PLEKHG4, POFUT2, POLE, POLR2A, POM121, POM121C, PPARA, PPARGC1B, PPIF, PPM1K, PPP1R1B, PPRC1, PREX1, PRKCA, PRKCG, PRKX, PRLR, PRR12, PRR22, PRRC2A, PRRC2B,
PTGDR, PTPN18, PTPN23, PTPRN, RAB17, RAB26, RAB37, RAD54L2, RALGAPA2, RAPGEF1, RBP2, RCN3, RCOR2, RETNLB, RGL2, RGMB, RGS16, RNF135, RNF152, RRBP1, RSAD1, RUNDC3A, SCARF1, SEC31B, SELENBP1,
SEMA4D, SEMA4G, SHROOM3, SI, SIDT2, SKIDA1, SLC12A8, SLC13A2, SLC1A3, SLC23A2, SLC25A23, SLC25A37, SLC29A1, SLC29A2, SLC43A1, SLC5A9, SLC6A4, SLC6A9, SLC7A2, SLC7A8, SLC7A9, SLC9A3, SLCO2B1, SLCO4A1, SLX4,
SMIM14, SMOC2, SMPD3, SNAI1, SNPH, SNX32, SOWAHC, SOX12, SP2, SPATA13, SPATA18, SPATA25, SPINK4, SPON1, SRCAP, SRGAP3, SRRM2, SST, ST6GALNAC1, STARD13, STARD9, STC2, STEAP3, SUSD2, SYBU,
SYNGAP1, SYNPR, SYP, SYT7, SZT2, TAF4, TANC2, TBC1D16, TCOF1, TENM4, TERT, TGFB3, TGFBR3, TGFBRAP1, TLN2, TM4SF20, TMEM171, TMEM200A, TMEM229B, TMEM25, TMEM52, TMT1A, TNPO2, TP53I11, TREH,
TRIM35, TRIM71, TRPM4, TSPAN7, TSSK6, TTC28, TTR, TULP4, TYW1B, UBTF, UNC13B, USP36, VAV2, VIPR1, VTN, VWCE, WDR59, WDR90, WNK2, WNK4, XPO6, ZBTB7C, ZCCHC14, ZHX3, ZIC4,
ZMYM3, ZNF512B, ZNF592, ZNF618, ZNF692, ZNF704, ZNF8
